Organism: Homo sapiens
Source: MSigDB 2026.2.Hs, GO biological process

Members (9):
- DAG1 (dystroglycan 1)
- FZD9 (frizzled class receptor 9)
- LAMA1 (laminin subunit alpha 1)
- LAMB1 (laminin subunit beta 1)
- LAMC1 (laminin subunit gamma 1)
- LARGE1 (LARGE xylosyl- and glucuronyltransferase 1)
- LRP4 (LDL receptor related protein 4)
- MESD (mesoderm development LRP chaperone)
- MUSK (muscle associated receptor tyrosine kinase)

Gene list: GOBP_REGULATION_OF_SKELETAL_MUSCLE_ACETYLCHOLINE_GATED_CHANNEL_CLUSTERING
regulation of skeletal muscle acetylcholine-gated channel clustering
Exact source: GO:1904393
